# WDR3 K562

Organism: Homo sapiens
Source: ENCODE eCLIP, as collected in the RBP Gene Set Collection v1.0
Content: genes whose RNA carries reproducible eCLIP peaks of the protein in the named cell line

Bound RNAs (15):
- SNORD3B-1 (small nucleolar RNA, C/D box 3B-1)
- EIF1AX (eukaryotic translation initiation factor 1A X-linked)
- SNORD101 (small nucleolar RNA, C/D box 101)
- SNORD3A (small nucleolar RNA, C/D box 3A)
- TRRAP (transformation/transcription domain associated protein)
- SNORD3D (small nucleolar RNA, C/D box 3D)
- ISYNA1 (inositol-3-phosphate synthase 1)
- KPNA4 (karyopherin subunit alpha 4)
- SCARNA9 (small Cajal body-specific RNA 9)
- SNORD3C (small nucleolar RNA, C/D box 3C)
- GRAPL-AS1 (GRAPL antisense RNA 1)
- SCARNA7 (small Cajal body-specific RNA 7)
- TNKS (tankyrase)
- RPS12 (ribosomal protein S12)
- CEP295 (centrosomal protein 295)
